Organism: Homo sapiens
Source: DSigDB
Evidence: ChEMBL activity

Targets (2):
- CYP3A4 (cytochrome P450 family 3 subfamily A member 4): Potency 15848.9 nM
- XPO1 (exportin 1)

Compound: Osthole
